muscle system process (GO:0003012)
Drosophila melanogaster, FlyEnrichr library GO Biological Process GeneRIF

Set type: genes linked to the term through PubMed papers that mention both

Genes (11):
Arf1, CadN, Csk, Dg, Dys, exex, Fas2, Hr38, siz, sli, up
